Organism: Homo sapiens
Source: miEAA, NPInter mature

microRNAs (1):
- hsa-miR-92a-1-5p

microRNA set: MAST3
